Organism: Mus musculus
Source: Enrichr library Allen Brain Atlas
Set type: genes expressed above or below the brain average in a brain structure
Resource: http://www.brain-map.org/

Up-regulated or higher (301):
Gucy2c, Krt40, C12ORF5, Snrnp48, Lpcat1, Nsun4, Bpifb1, Chaf1b, Ggct, Clptm1l, Ppp3r2, Cdr2l, Sncg, Prkdc, Pcdhb4, Ddc, Disp1, Wasf3, Dennd2c, Ntn1, Upf2, Mospd2, Nbeal2, Dsg3, Pigl,
Ntsr1, Aldh1a1, Sat1, Pde8a, Zfp142, Neb, Exd1, Crebzf, Mapk1ip1l, Isl2, Anxa9, Yif1a, Arhgap29, Brca2, Tspan12, Glyctk, T, Ric3, Ifng, Crbn, Slc45a2, Dnaaf19, Tnn, Poc1b, Msh2,
Cxcl5, Gask1a, Psmb9, Pcdhb3, Entpd3, Kif3a, SLCO1B3, Lamtor2, Rnf152, Hgd, Pdcl3, Ctnna1, Foxa2, Ap1s3, Dlgap5, Xpc, Gltpd2, Xrcc3, ZNF275, Abhd10, Dntt, Tmem192, Kcnh8, Gch1, Lin52,
Ermp1, Slc18a2, Nsrp1, Nhlrc1, Nus1, Kcnd3, Taok2, SERPINB4, Spo11, Acmsd, C3ORF33, Invs, Gem, Alk, Agtr2, Dguok, Minar1, Adgrv1, Wdr25, UTP14C, Rnf222, Slc46a2, Dach2, Qtgal, Mrm3,
Slc6a16, Ptger2, Pou4f1, Bcas1, P2rx5, Fam184a, Ddx3x, Ret, Rhoq, Dapk3, Plb1, Batf3, Mark4, Fgf13, Entpd5, Slc45a1, Cda, Rchy1, Nrbp1, Il22ra1, Tmem45b, Ghsr, Fbxw10, Clgn, Dna2,
Plekha8, Teddm1a, Ppm1n, Odf4, Pdcd2, Senp5, Asb14, Nanos3, Prss21, Chrna1, Vegfb, En1, Slc10a1, Uspl1, Tacr3, Abra, Cast, MMP23B, Fam81b, Grhpr, C17ORF53, Sack1d, Mif, Tacc3, Ankrd34b,
Pusl1, Kank4, Timm8a1, Dock7, Apba1, Mvk, Rpusd4, Nlrp12, Ccnj, Cnst, Bbs4, Mcm3, Zfp622, Vhl, C9ORF135, Ercc6l, Mboat1, Qprt, Syce2, Prodh2, Iars2, Slc37a2, Ddx47, CYP2F1, Chaf1a,
Map3k8, Lsamp, Kcns3, Senp8, Idh1, Fdft1, Oasl2, Nr4a2, Esrrg, Ifitm3, Fnip2, Tmem208, Lrrc3b, Marco, Agpat4, Prss42, Vwc2l, Srpx, Nags, Otoa, Zyg11a, Helq, Exosc4, Esrrb, Trim7,
Vit, Colec11, Nedd9, Clrn3, Dnpep, Glrx5, Nhs, Tubgcp3, Cd3g, Ankrd60, Rai14, Spsb2, Bend3, Usp18, Vps11, Rida, Itgae, Fabp5, Birc3, Prpf40b, C1ql2, Ppip5k2, C8ORF76, Cys1, Retreg1,
Dck, Tpcn2, Pptc7, Cntnap4, Zcchc17, Tmprss3, Tlr9, Tmem121, Slc39a13, Sdc2, Ndufaf2, Timcc, Or51b6, Selp, Tbc1d4, Cabp4, Sat2, Ccdc89, Ttbk1, Angptl3, Klhl1, Ssbp1, Thada, Panx1, Ak3,
Galntl5, Klf1, Cxcl13, Iqcj, Nrip2, F2r, Lix1, Bbs5, Htr2b, Ttf2, Bnc2, Fam185a, Tmem61, Hsdl1, Chrnb3, Cmbl, Sele, Pdilt, Ccdc158, Foxa1, Slc10a4, Il13ra1, Mfsd12, B3gat3, Ghr,
Dbx1, Ripk3, Fam169a, Pars2, Spn, Rps17, Slc6a3, Gtf2a1l, Lsm5, Kbtbd3, Tmem186, Igsf10, Asnsd1, Larp4, Rnf135, Tubb1, Crybg2, Asb1, Drd2, Nt5e, Recql5, Rap2c, ZNF395, Zfp579, Hacd1,
C1ORF68

Down-regulated or lower (300):
Terb1, Rlbp1, Bcdin3d, Sh2d4a, Mybpc2, Med6, Tsnaxip1, Foxr1, Rbpms, Ssu72, Htr7, Sema3a, Col7a1, Arl15, Cdh17, Dynlt5, Pcdhga4, Cdt1, C1ORF112, OR11A1, Sptlc3, Or1d2, Klk12, Spag8, Tgfb1i1,
Mei4, Ptprr, Rgmb, Zranb3, Odad4, Dynlt2b, Polq, Glg1, Atp4b, Matcap1, Plekha4, Kmo, Atp2c1, Fam20a, Ntrk1, Kcnmb2, Plcb2, Wwtr1, Phex, Bnc1, Pcdhga6, Hoxb3, Mcm6, Mtr, Arid5a,
Skap1, Nhlrc3, Gzma, C1ORF162, Fyco1, Pcdhga7, Wfdc9, Ndp, Krt7, Kif26a, Adam18, Capg, Klhl8, Mrpl41, Tmed6, Fbxo6, Disp3, Lta, Ramp3, Prkg1, ZNF184, Nek3, Acp3, Zdhhc18, Rfc5,
Iqcg, Slc4a1ap, Tomm40, C15ORF43, Qrfpr, Tmem52, Mapk15, Hnf4a, Nr3c1, Foxi3, Calhm4, Echdc2, Atp2c2, Pth, Vwa3b, Slc35a4, Dtx2, Sec31b, Nlrp2, Rs1, Zic1, Ampd1, Sycp1, Galnt7, Mzf1,
Krtap15-1, Lrrc23, Fmn1, Id2, Il23a, Aqp7, Slc33a2, Angel1, Lrrc8b, C9ORF117, Trim42, Cd84, C3ORF52, Abcg2, Magt1, Tex28, Efhc1, Adamts20, Has1, Ngf, Pdzrn3, Fcna, Islr2, Cdx2, Trat1,
Cd300e, Tmprss11f, Mgat4a, Cd38, Ttr, Gck, Izumo1r, C10ORF128, Marchf9, Crispld1, Cspg4, Cacna1s, Fli1, Pcdhga1, Otor, Prss38, Pdlim4, Pcdhga3, Cxcr1, Sack1c, Fgb, Slc6a2, Fiz1, Lcn6, Wdr41,
Abcb7, OR1S1, Gabrg3, Hoxd13, Rad9b, Morn5, Myl2, Kcne5, Rasl12, Slc66a1, Bcl2l11, Usp46, Hoxd3, Grin3b, Clec4g, Frmd6, Nlrc3, Ccl22, Pnrc2, Septin6, Hormad2, Hus1b, Erp27, Osgep, Slc44a4,
Atp5mc1, Nkd1, Serinc4, Ap1s2, Zbtb8a, Htra4, Nlrp3, Fabp6, Trpv2, Dnajb13, Grap, Hs1bp3, Mmp27, Slc6a14, Crym, Ccdc121, Slco4c1, Nudt22, Shbg, Hscb, Arl5b, Meig1, Brpf3, Myh3, Htr5a,
Hlf, Slc7a11, Mllt10, OR4C45, Gprc5a, Itprip, Stoml3, Eif4ebp1, Or52j3, Foxs1, Hal, Slc17a4, Slc9a3, C3ar1, Lgsn, Fer1l5, Slamf9, Sycp2, Cdca2, Tmem204, Mpzl1, Hk3, Prkd3, Evx2, Tph1,
Rnf169, Lpp, Slc10a5, Hoxc13, Spata1, KIF4A, Mstn, Kcnmb1, Sycp3, Sh3tc1, Ttll3, Npr1, Adra2a, Ddx3y, C20ORF194, Myo1e, Plekhg6, Sstr5, Slc41a2, Megf10, Txndc2, Pde7b, Ctsz, Vcam1, Chst9,
Ocm, Tceanc, Hltf, B3gnt3, Rmnd5b, Gimap6, Piwil4, Krt39, Taar6, Pabpc4l, Htr3a, Nkain3, Or51a7, Limk1, Ldlrad3, Crabp1, Crygc, Pus3, Pnpla1, Acot4, Msn, Jund, Cep57l1, Trpm8, Or9q1,
Psmd8, Ppil6, Map3k15, Cenpi, Nlrc5, Adam21, Lbr, Pkp3, Kcnk15, Asxl3, Pcdhgb2, Jpt2, Egfl7, C3ORF30, Tnrc18, ADH1C, Pla1a, Jrk, Ninl, Cox7a1, Il18rap, Col4a6, Slc16a7, Ctdsp1, Drc5

Gene list: Red nucleus
